negative regulation of growth rate
Homo sapiens, miEAA, miRPathDB GO Biological process mature

microRNAs (8):
hsa-miR-146a-5p hsa-miR-181a-5p hsa-miR-23b-3p hsa-miR-27b-3p hsa-miR-326 hsa-miR-34a-5p hsa-miR-543 hsa-miR-9-5p
